GO term: negative regulation of transmission of nerve impulse
Species: Macaca mulatta
Database: Gene Ontology annotations
Description: Any process that stops, prevents, or reduces the frequency, rate or extent of transmission of a nerve impulse, the sequential electrochemical polarization and depolarization that travels across the membrane of a neuron in response to stimulation.
Identifier: GO:0051970
Synonyms: down regulation of transmission of nerve impulse; down-regulation of transmission of nerve impulse; downregulation of transmission of nerve impulse; negative regulation of conduction of nerve impulse
Parent terms: is a negative regulation of cell communication; is a negative regulation of nervous system process; is a regulation of transmission of nerve impulse
Regulates: negatively regulates transmission of nerve impulse
Child terms with annotated genes: negative regulation of neuronal action potential (1)
Aspect: biological process
Evidence codes: IEA electronic annotation

Genes annotated directly (1):
- GLRA1 (glycine receptor alpha 1): involved in, IEA

Further genes annotated to more specific terms (1):
- NPY2R (neuropeptide Y receptor Y2)
